# Blood expression cluster 12: Non-specific - Mitochondrial translation

Organism: Homo sapiens
Source: Human Protein Atlas

Genes (566):
AAAS AACS ABCC4 ABHD14A-ACY1 ABRACL ACAA2 ACADM ACP5 ACTA2 ACTR1B ADCK2 ADO AGA AGBL5 AIFM1 AIMP1 AKAP9 ALG1 ALG8 ALG9 ANAPC4 ANP32B APEX2 APOOL APTX
ARFIP2 ARFRP1 ASCC3 ASXL1 ATF1 ATP5F1D ATP5IF1 ATP5PO BANF1 BCL11A BLNK BNIP1 BOLA1 BOLA2 BPNT1 BRPF1 BTG3 BUD23 C5orf63 C8orf33 CACFD1 CBX5 CCAR1 CCDC12 CCDC137
CCDC69 CCDC77 CCT6A CCT8 CCZ1 CD47 CD81 CDC16 CDCA7L CDK6 CENPB CENPX CEP128 CEP97 CETN3 CFAP298 CHCHD3 CHCHD4 CHCHD7 CHST12 CIAO3 CIAPIN1 CLK2 CMAS CMC2
CNPY2 COMMD10 COMMD4 COMTD1 CORO2A COX10 COX11 COX4I1 COX7C CPSF6 CRACR2B CREBL2 CRELD2 CRIP1 CRLS1 CSTF3 CTBP1 CTPS2 CUL4A CYB561A3 CYB5D2 CYCS CYFIP2 CZIB DCK
DCTPP1 DDA1 DDX11 DDX18 DDX21 DDX27 DDX54 DENND1C DERL1 DGCR8 DHPS DHX30 DHX33 DLAT DNAAF10 DNAAF2 DNAJC17 DNAJC30 DNPEP DOLK DPP3 DRG2 DTYMK DUS1L DUSP7
EDC4 EEF1E1 EIF1AX EIF2S2 EIF3B EIF3G EIF3I EIF3J EIF3K ELAC2 ELOF1 ELP4 ELP5 EMC6 EMC8 EMC9 EMD EMG1 ENSG00000111780 ENSG00000144785 ENSG00000173867 ENSG00000256514 ENSG00000260537 ENSG00000285920 ERI1
ERP29 EXOSC10 EXOSC3 EXOSC7 FAAP100 FAHD1 FAM133B FAM162A FAM174C FAM221A FAM3C FARS2 FARSA FASTKD4 FBXO25 FBXW5 FKBP3 FLYWCH1 FMNL3 FN3KRP FUNDC1 GADD45GIP1 GAMT GCFC2 GCN1
GEMIN2 GFM1 GFUS GGA2 GHDC GINS1 GLOD4 GLUD1 GMNN GNL2 GNPAT GOLT1B GPN1 GPS1 GPX7 GSPT1 GSTM1 GSTM2 GTF3A GTF3C6 GTPBP6 HAUS2 HCFC1R1 HDAC3 HDHD2
HDIP1 HECTD3 HEMK1 HID1 HIRIP3 HMG20A HMGA1 HMGN1 HMGXB3 HNRNPM HPRT1 HPS6 HRK HROB HSCB HSPBP1 HTD2 HYPK IAH1 IDH3B IER3IP1 IFI27 IFRD2 IFT57 IKZF1
ILF3 ING2 INTS11 INTS9 IPO13 IQCB1 IRF2BP2 JRKL KATNA1 KATNAL1 KDM4A KDM5D KTI12 LACTB2 LCMT1 LHPP LIMD1 LMF2 LOC728743 LONP2 LRRC61 LRRC8B LSG1 LSM7 LSM8
LSS LUC7L MAIP1 MAK16 MAN1B1 MAPKAPK5 MBTPS1 MCTS1 MDP1 MED24 MED27 METAP2 METTL25B METTL26 METTL3 MFSD8 MGMT MICOS13 MIMS1 MMGT1 MMS19 MNAT1 MPG MPRIP MRM2
MRM3 MRPL11 MRPL13 MRPL17 MRPL2 MRPL34 MRPL37 MRPL38 MRPL40 MRPL43 MRPL46 MRPL47 MRPL52 MRPL54 MRPL57 MRPS12 MRPS15 MRPS16 MRPS18B MRPS21 MRPS23 MRPS24 MRPS25 MRPS26 MRPS33
MRPS34 MRPS5 MRRF MRS2 MT-ND6 MTDH MTG1 MTLN MTRES1 MTRR MZB1 NAA10 NAA20 NABP2 NAGPA NAT9 NAXE NBPF12 NCOA5 NDC1 NDUFA10 NDUFA7 NDUFAF3 NDUFAF8 NDUFS3
NDUFS5 NDUFS6 NDUFS8 NDUFV2 NECAP2 NEK3 NELFA NELFCD NFKBIE NIF3L1 NIFK NME3 NOC2L NOL7 NOMO2 NOP16 NOP56 NSMCE4A NSUN2 NTAQ1 NTMT1 NUBP2 NUP43 NXT1 ODC1
OIP5 PABIR1 PACC1 PAFAH1B3 PAFAH2 PAGR1 PARP3 PBDC1 PCGF1 PDCD5 PDCL3 PDHB PDRG1 PET117 PEX39 PFDN1 PFDN4 PHC3 PIAS2 PLA2G12A PLEKHJ1 PMPCB PMVK POLD2 POLE3
POLG POLR2D POLR2I POLR2L POLRMT PPIAL4C PPIE PPM1G PPP1R16B PPP1R3E PPP2CB PPP2R1B PPP2R2A PREP PRMT1 PRMT7 PSMC3 PSMD11 PSME2 PSMG3 PSPH PTBP1 PTPA PTPMT1 PUSL1
PXMP2 PYM1 RABL2B RABL6 RAD23A RAN RANBP1 RANBP9 RANGRF RARS2 RBBP7 RBM14 RCE1 RFC3 RFC4 RHOT2 RNASEH1 RNASEH2A RNASEH2B RNF126 RNLS RNPS1 RPA3 RPAIN RPP30
RPS27L RPUSD3 RRP7A RTCB RTRAF RUSF1 RWDD2B SAE1 SART3 SBF1 SCO2 SDHAF4 SEC11C SELENOH SELENOP SELENOW SEPHS1 SEPTIN6 SEPTIN9 SETDB2 SF1 SF3B3 SFXN4 SGF29 SGMS1
SHLD1 SHLD2 SHPK SIMC1 SIRT3 SIRT5 SLC10A7 SLC25A26 SLC25A30 SLC35C1 SLC35H1 SLC8B1 SMARCE1 SNRNP40 SNRPA1 SNRPC SNRPF SNRPG SNU13 SPIB SPRING1 SPRYD4 SRFBP1 SRP72 SSRP1
ST8SIA6 STARD7 STIP1 STOML1 STPG1 STRAP STX8 SUCLA2 SUGP2 SYCE1L TAB1 TAF1A TAF6 TANGO6 TASP1 TATDN2 TBC1D13 TCERG1 TCP1 TDRD3 TEDC1 TELO2 TEX264 TFB1M TFPT
TIMM10 TIMM17A TMEM147 TMEM256 TMEM62 TMEM87B TMX2 TNFAIP1 TOMM22 TOMM40L TOMM6 TOP6BL TOR3A TPTEP2-CSNK1E TRADD TRAF2 TRAF3 TRAPPC6A TRIAP1 TRIM28 TRMU TSFM TUBGCP4 TXNDC5 TYMS
UBA5 UBE2N UFC1 UMPS UPRT UQCC1 UQCC3 URM1 USE1 USP39 USP7 UTP14A UTP18 VARS1 VOPP1 VPS11 WDR70 WEE1 XPA XPO5 XRCC6 YTHDC2 ZBTB17 ZBTB3 ZDHHC16
ZFP64 ZKSCAN3 ZMPSTE24 ZMYM3 ZNF22 ZNF280D ZNF34 ZNF528 ZNF589 ZNF596 ZNF619 ZNF714 ZNF747 ZNF761 ZNRD2 ZWINT
